# Coronary Artery Vasospasm

Organism: Homo sapiens
Source: Enrichr library DisGeNET
Set type: genes associated with a disease
Resource: https://www.disgenet.org

Genes (19):
- PLA2G7 (phospholipase A2 group VII)
- PLCD1 (phospholipase C delta 1)
- HTR1B (5-hydroxytryptamine receptor 1B)
- ACE (angiotensin I converting enzyme)
- UTS2R (urotensin 2 receptor)
- IL6 (interleukin 6)
- MED23 (mediator complex subunit 23)
- DLK1 (delta like non-canonical Notch ligand 1)
- DLL1 (delta like canonical Notch ligand 1)
- SGCD (sarcoglycan delta)
- NOS3 (nitric oxide synthase 3)
- ABCC9 (ATP binding cassette subfamily C member 9)
- HTR2A (5-hydroxytryptamine receptor 2A)
- SLC14A2 (solute carrier family 14 member 2)
- MMP3 (matrix metallopeptidase 3)
- EDN1 (endothelin 1)
- CYBA (cytochrome b-245 alpha chain)
- PON1 (paraoxonase 1)
- ARHGAP9 (Rho GTPase activating protein 9)
